Organism: Homo sapiens
Source: Harmonizome dataset GO Biological Process Annotations 2025
Set type: biological process
Association: gene-biological process associations from curated gene annotations
Measurement: association by literature curation

Genes (48):
QKI, PCTP, ACOT11, ADAM17, BMAL1, PGAM5, ZNF423, DDIT3, STK11, ATF4, TLE3, NPRL3, RBPJ, IL18R1, LGR4, MAP2K6, NOVA1, IL15, RB1, ACOT13, DOCK7, LNPEP, LAMA4, NOTCH1, NR1H3,
ARRDC3, NR1H2, CIDEA, ACVR2B, PLCL1, IP6K1, ABHD6, ADAMTS5, FLCN, ADIPOQ, ID1, NOVA2, RHEB, WNT10B, HOXC10, ALDH1A1, PLCL2, ACTN3, NRDC, NR1D1, FOXC2, TLR4, TFE3

Set: negative regulation of cold-induced thermogenesis
Link: http://amigo.geneontology.org/amigo/term/GO:0120163
